spermatogenic failure 73
Rattus norvegicus, Alliance of Genome Resources disease annotations

A spermatogenic failure characterized by nonobstructive azoospermia due to meiotic arrest that has material basis in homozygous or compound heterozygous mutation in the MOV10L1 gene on chromosome 22q13.33.

Identifier: DOID:0070572
Synonyms: SPGF73
Parent terms: is a autosomal recessive disease; is a spermatogenic failure
Evidence codes: IEA electronic annotation

Associated genes (1):
- Mov10l1 (Mov10 like RNA helicase 1): implicated via orthology, IEA based on MOV10L1 (Hsa)
